# proteolysis involved in cellular protein catabolic process (GO:0051603)

Organism: Caenorhabditis elegans
Source: WormEnrichr library GO Biological Process 2018
Set type: genes annotated to a Gene Ontology biological process

Genes (77):
- F15D4.4 (Peptidase C1A papain C-terminal domain-containing protein)
- Y50D4B.4 (PAW domain-containing protein)
- W04G5.4 (PAW domain-containing protein)
- lonp-1 (Lon protease homolog, mitochondrial)
- cpz-2 (cathepsin X)
- pbs-4 (Proteasome subunit beta type-2)
- ctsa-2 (Carboxypeptidase)
- cpr-1 (Gut-specific cysteine proteinase)
- cpr-3 (Cathepsin B-like cysteine proteinase 3)
- pas-6 (Proteasome subunit alpha type-1)
- ubq-2 (Ubiquitin)
- ctsa-3.1 (Serine carboxypeptidase ctsa-3.1)
- Y113G7B.15 (Pept_C1 domain-containing protein)
- ctsa-1.1 (Serine carboxypeptidase ctsa-1.1)
- C32B5.13 (Peptidase C1A papain C-terminal domain-containing protein)
- C17D12.3 (PAW domain-containing protein)
- Y51A2D.1 (Pept_C1 domain-containing protein)
- ctsa-1.2 (Serine carboxypeptidase ctsa-1.2)
- T23G4.2 (Lon proteolytic domain-containing protein)
- F44E7.4 (Insulin-degrading enzyme)
- cpz-1 (Cathepsin Z-1)
- pbs-3 (Proteasome subunit beta type-3)
- ctsa-4.1 (Serine carboxypeptidase ctsa-4.1)
- Y40H7A.10 (Cathepsin L-like proteinase)
- pas-2 (Proteasome subunit alpha type-2)
- F26E4.3 (putative peptidase C1-like protein F26E4.3)
- Y65B4A.2 (Peptidase C1A papain C-terminal domain-containing protein)
- Y51A2D.8 (Cysteine proteinase)
- ned-8 (Ubiquitin-like protein NEDD8)
- otpl-2 (Otopetrin-2)
- cpr-2 (Peptidase C1A papain C-terminal domain-containing protein)
- Y71H2AR.2 (Peptidase C1A papain C-terminal domain-containing protein)
- C28F5.4 (pseudo)
- F52C6.3 (Ubiquitin-like domain-containing protein)
- F32H5.1 (Peptidase C1A papain C-terminal domain-containing protein)
- cpr-6 (Cathepsin B-like cysteine proteinase 6)
- tag-196 (Cathepsin F)
- K02E7.10 (Peptidase C1A papain C-terminal domain-containing protein)
- ctsa-3.2 (Serine carboxypeptidase ctsa-3.2)
- ZK1053.7 (pseudo)
- ubq-1 (Ubiquitin-related)
- pas-1 (Proteasome subunit alpha type-6)
- pbs-5 (Proteasome subunit pbs-5)
- R07E3.1 (Papain family cysteine protease;Pept_C1 domain-containing protein)
- pbs-7 (Proteasome subunit beta)
- C04E12.5 (PAW domain-containing protein)
- Y71H2AM.25 (Peptidase C1A papain C-terminal domain-containing protein)
- Y32F6A.5 (Retinoid-inducible serine carboxypeptidase)
- F35F10.1 (PAW domain-containing protein)
- txt-11 (PAW domain-containing protein)
- cpr-9 (Peptidase C1A papain C-terminal domain-containing protein)
- R09F10.1 (Papain family cysteine protease)
- pas-5 (Proteasome subunit alpha type-5)
- otub-2 (ubiquitinyl hydrolase 1)
- pas-7 (Proteasome subunit alpha type-3)
- Y70C5C.1 (Insulin-degrading enzyme)
- C04E12.4 (PAW domain-containing protein)
- pas-3 (Proteasome subunit alpha type-4)
- cpr-4 (Cathepsin B-like cysteine proteinase 4)
- rps-27A (Ubiquitin-like protein 1)
- W04G5.5 (PAW domain-containing protein)
- W07B8.4 (Peptidase C1A papain C-terminal domain-containing protein)
- usp-46 (Ubiquitin carboxyl-terminal hydrolase 46)
- cpl-1 (Cathepsin L-like)
- png-1 (Peptide-N(4)-(N-acetyl-beta-glucosaminyl)asparagine amidase)
- C17B7.5 (PAW domain-containing protein)
- tag-329 (Cysteine proteinase)
- C02G6.2 (Insulin-degrading enzyme)
- pas-4 (Proteasome subunit alpha type-7)
- pbs-2 (Proteasome subunit beta)
- pbs-1 (Proteasome subunit beta)
- Y16B4A.2 (Carboxypeptidase)
- cpr-5 (Cathepsin B-like cysteine proteinase 5)
- cpr-8 (Peptidase C1A papain C-terminal domain-containing protein)
- C32B5.7 (Peptidase C1A papain C-terminal domain-containing protein)
- lgmn-1 (legumain)
- pbs-6 (Proteasome subunit beta type-1)
